# peptidyl-lysine deacetylation

Organism: Homo sapiens
Source: Harmonizome dataset GO Biological Process Annotations 2015
Set type: biological process

The removal of an acetyl group from an acetylated lysine residue in a peptide or protein. (Gene Ontology, GO_0034983)

Genes (7):
- HDAC4 (histone deacetylase 4)
- HDAC6 (histone deacetylase 6)
- HDAC9 (histone deacetylase 9)
- SIRT1 (sirtuin 1)
- SIRT2 (sirtuin 2)
- SIRT3 (sirtuin 3)
- SIRT4 (sirtuin 4)

Link: http://amigo.geneontology.org/amigo/term/GO:0034983
